Tebufenpyrad
Homo sapiens, DSigDB

Evidence: PubChem bioassay activity

Targets (5):
- CYP19A1 (cytochrome P450 family 19 subfamily A member 1): Potency 61.1306 uM
- NFE2L2 (NFE2 like bZIP transcription factor 2): Ratio Potency (uM) 0.0294844 uM
- AR (androgen receptor): Potency 0.0344 uM; AR Potency (uM) 0.0566142 uM
- ESR1 (estrogen receptor 1): Potency 0.0243 uM; ER Potency (uM) 0.0400798 uM
- HSPB1 (heat shock protein family B (small) member 1): Ratio Potency (uM) 54.941 uM
